Organism: Homo sapiens
Source: miEAA, miRTarBase mature

microRNAs (1):
- hsa-miR-26b-5p

microRNA set: HSF4
